programmed cell death involved in cell development
Rattus norvegicus, Gene Ontology annotations

The activation of endogenous cellular processes that result in the death of a cell as part of its development.

Identifier: GO:0010623
Parent terms: is a programmed cell death; is a cellular developmental process; part of cell development
Child terms with annotated genes: ectopic germ cell programmed cell death (8); retinal cell programmed cell death (3)
Aspect: biological process
Evidence codes: IBA biological aspect of ancestor; IDA direct assay; ISO sequence orthology

Genes annotated directly (2):
- Dnase1l3 (deoxyribonuclease 1L3): acts upstream of or within, ISO | involved in, IBA
- Ntrk1 (neurotrophic receptor tyrosine kinase 1): involved in, IDA PMID:20811452

Further genes annotated to more specific terms (10):
- Bax (BCL2 associated X, apoptosis regulator)
- Casp2 (caspase 2)
- Casp4 (caspase 4)
- Faslg (Fas ligand)
- Il1a (interleukin 1 alpha)
- Il1b (interleukin 1 beta)
- Kit (KIT proto-oncogene receptor tyrosine kinase)
- Kitlg (KIT ligand)
- Prkdc (protein kinase, DNA-activated, catalytic subunit)
- Slc4a7 (solute carrier family 4 member 7)
